ovarian dysgenesis 8
Danio rerio, Alliance of Genome Resources disease annotations

A 46 XX gonadal dysgenesis that has material basis in heterozygous mutation in the ESR2 gene on chromosome 14q23.

Identifier: DOID:0080500
Synonyms: ESR2-RELATED CONDITION; ODG8
Parent terms: is a autosomal dominant disease; is a 46 XX gonadal dysgenesis
Evidence codes: IEA electronic annotation

Associated genes (2):
- esr2a (estrogen receptor 2a): implicated via orthology, IEA based on ESR2 (Hsa)
- esr2b (estrogen receptor 2b): implicated via orthology, IEA based on ESR2 (Hsa)
